# actin-based cell projection

Organism: Rattus norvegicus
Source: Gene Ontology annotations
Aspect: cellular component
Further genes annotated only to more specific terms: 302
Evidence codes: IBA biological aspect of ancestor; IEA electronic annotation

A cell projection supported by an assembly of actin filaments, and which lacks microtubules.

Genes annotated directly (3):
- Abi1 (abl-interactor 1): is active in, IBA
- Abi3 (ABI family, member 3): is active in, IBA
- Myo15a (myosin XVA): is active in, IBA

Genes annotated directly: located in, IEA (5):
- Espn (espin)
- Morn4 (MORN repeat containing 4)
- Src (SRC proto-oncogene, non-receptor tyrosine kinase)
- Fscn2 (fascin actin-bundling protein 2, retinal)
- Ripor2 (RHO family interacting cell polarization regulator 2)

Identifier: GO:0098858
Parent terms: is a plasma membrane bounded cell projection; part of actin cytoskeleton
Child terms with annotated genes: podosome (46); microvillus (114); filopodium (124); stereocilium (70)
